Compound: MCOPPB
Species: Homo sapiens
Database: Probes & Drugs

Targets (4):
- OPRD1 (opioid receptor delta 1): cellular pActivity 5.33
- OPRK1 (opioid receptor kappa 1): cellular pActivity 7.37
- OPRL1 (opioid related nociceptin receptor 1): agonist; biochemical pActivity 9.74; cellular pActivity 9.74
- OPRM1 (opioid receptor mu 1): cellular pActivity 8.22
